Organism: Homo sapiens
Source: Enrichr library Rummagene signatures
Set type: gene sets mined from supplementary tables of open-access papers
Resource: https://rummagene.com/

Labelled up (238):
CPEB4, CCSER2, EEIG1, EOLA1, SPOCD1, MICA, UCKL1, EFNA1, KCMF1, GTPBP1, GBP2, MMP1, TSC22D2, YY1AP1, KLC1, CRYBG2, NLRC5, ARMCX3, MYADM, TRAPPC6B, FBXW7, ARL8A, GCOM1, UBA6, CPEB2,
AHDC1, AGFG1, DUSP4, RBM7, OSER1, SAP30BP, KIAA1217, H1-10, DUSP6, ACSL4, CYSRT1, H1-0, GDF15, GPBP1, STX4, LRIG2, ABCG2, BIK, RFFL, RAPH1, ZNF217, RCOR1, SERTAD3, PAWR, GBP1,
RAP1BL, CEP72, FOXA3, HTR1D, SLK, MAPK6, BTG2, RIPK2, ANKRD50, NCK1, SLC25A25, TC2N, GNAI1, HYCC2, PPP1R12A, SLC20A1, SRRM1, EXT1, ALCAM, FOXO3, FGFBP1, IFRD1, ARHGAP17, EDC3, RLIM,
EPS8, CHMP2B, HNRNPD, CCNL1, TNS4, ANKHD1, ATP10B, NHLRC2, OTUD3, NR4A1, ABCA5, PDE9A, CLDND1, CDC25B, MNT, BCL10, ACBD3, KRT17, PAN3, NDEL1, RELA, ARID4B, MEF2A, SPRED2, DCUN1D3,
PARD6B, SOS1, ERBIN, MICB, ADGRF1, OXSR1, CELF2, GNA13, CHMP1B, RIOK3, PTPN12, OSBPL10, HIF1A, PDLIM5, PRSS22, SIRT6, FOXO1, ZNF267, TMPRSS2, H2BC5, ZMYM5, ZNF207, PMF1, DIAPH2, NPC1,
UGCG, MAPRE3, TMC5, PLEKHA4, NCCRP1, PMF1-BGLAP, VASP, VEZT, SP100, PRRC2C, BNIP3L, NFE2L2, LMO7, AFF4, CALCOCO2, LNX2, FHL2, ZBTB21, CDKN1A, SIK1, ROBO1, VMP1, COL16A1, FAM91A1, TPRA1,
HSPA13, AOAH, CLIP4, MYZAP, WASHC4, ZBTB43, TVP23C, TVP23B, DLK2, ID3, RBPMS, GAN, NUDT4, ZBTB25, CXADR, POLR2M, RREB1, BHLHE40, TSPYL2, CLK3, REL, CREB5, CTTNBP2NL, LHFPL2, FEM1C,
GAD1, SLC7A5, KRAS, TJAP1, KLF5, PICALM, INSIG1, CNOT9, RAP1B, FEM1B, RAC2, FNDC3B, SLMAP, PPP1R15B, AP1AR, CDYL2, FAM241A, SKIL, MDM4, RYBP, AHRR, CTNND1, DAPK3, SLC3A2, VIPR1,
ALDH1A3, SLC2A1, GCH1, ITGAV, LDLR, JMJD6, GON4L, AEBP2, NAMPT, EOLA2, MUC17, GATAD2B, GEM, FOS, USP12, TOP1, RIPOR3, E2F3, OVOL1, OPTN, CD70, NFIL3, FOSL1, RAI14, GBP3,
CYP1B1, IGSF6, SMCHD1, DUSP1, OGA, SQLE, SHOC2, MAFG, IRF6, ANKHD1-EIF4EBP3, SH3BP2, TVP23C-CDRT4, SH3RF1

Gene set: PMC7553275-ppat.1008851.s008.xlsx-UP Ehec Genes overlap-Common To Duodenum And Jejunum
Study: PMC7553275
